GO term: endoplasmic reticulum calcium ion homeostasis
Species: Xenopus laevis
Database: Gene Ontology annotations
Description: Any process involved in the maintenance of an internal steady state of calcium ions within the endoplasmic reticulum of a cell or between the endoplasmic reticulum and its surroundings.
Identifier: GO:0032469
Synonyms: calcium ion homeostasis in endoplasmic reticulum; calcium ion homeostasis in ER; endoplasmic reticulum calcium ion concentration regulation; ER calcium ion concentration regulation; ER calcium ion homeostasis; regulation of calcium ion concentration in endoplasmic reticulum
Parent terms: is a intracellular calcium ion homeostasis
Aspect: biological process
Evidence codes: IEA electronic annotation

Genes annotated directly: acts upstream of or within, IEA (4):
ccdc47.L, ccdc47.S, kcnk16.L, tmco1.S
